# alpha-amino acid metabolic process (GO:1901605)

Organism: Caenorhabditis elegans
Source: WormEnrichr library Coexpression Predicted GO Biological Process 2018
Set type: genes predicted for the term from their co-expression with genes already linked to it

Genes (196):
aagr-2, aat-4, aat-6, abhd-3.2, abt-4, AC3.5, acdh-1, acl-7, acox-1.4, acs-1, act-1, act-5, acy-3, adt-2, aex-1, ahcy-1, alp-1, aman-3, amt-4, apy-1, aqp-7, asb-2, asg-2, asp-1, asp-13,
asp-2, asp-3, asp-5, B0303.11, bas-1, bcat-1, bckd-1B, C04E12.4, C14H10.3, C18B2.5, C26B9.5, C31H5.6, C45E5.1, cal-5, catp-5, catp-7, ceh-18, cept-1, cln-3.1, cnnm-2, cpl-1, cpna-1, cpr-5, cpr-9, cpz-2,
csq-1, cth-2, ctsa-1.1, ctsa-2, ctsa-3.1, cyc-1, cyp-35A2, dhcr-24, dhgd-1, dhp-1, dhs-28, dlk-1, dpy-31, dpyd-1, drd-1, ech-5, ech-6, eelo-2, elo-1, elo-2, elo-5, elo-6, erm-1, etfa-1, F09E5.3,
F09G2.1, F35C8.5, F35H10.10, F56F10.1, faah-1, fbl-1, fce-1, flr-1, folt-2, fozi-1, fshr-1, fut-8, gas-1, gcp-2.1, glna-2, glo-4, got-1.2, gpd-2, gpd-3, gta-1, gtl-1, haao-1, hach-1, haf-4, haf-9,
hpd-1, hphd-1, ipp-5, itr-1, K12H4.7, kat-1, kin-16, klf-1, ldp-1, let-754, lev-11, lpin-1, ltah-1.2, mans-2, mca-2, mdh-1, mdh-2, mec-5, mlc-1, mthf-1, mup-2, mxl-3, myo-1, nekl-3, nhr-8,
nhx-2, nhx-8, nkb-3, nspg-6, oatr-1, pah-1, pat-12, pck-2, pcp-1, pcp-2, pcp-3, pcp-4, pept-1, pgk-1, pgm-1, pgp-11, pgp-3, phb-1, pmt-1, pmt-2, ppm-2, prdh-1, pyk-2, R07E3.1, R102.4,
rfip-1, rhr-1, saeg-1, sams-1, scpl-1, sgk-1, slc-36.2, sma-10, smp-2, snf-3, spl-1, sptl-1, srdh-1, strt-10, sulp-7, T16G12.1, tatn-1, tdo-2, tmem-135, tni-4, tnt-2, tpi-1, trak-1, twk-8, unc-15,
unc-27, unc-96, vha-12, vha-14, vha-16, vha-20, vha-4, vha-5, vha-6, W03D8.8, wah-1, Y16B4A.2, Y32F6A.4, Y32F6B.1, Y47G6A.19, Y47G6A.5, Y7A5A.1, ZC434.9, zip-3, zipt-13, zipt-2.1
